Gene list: cerebral arterial disease
Species: Homo sapiens
Database: Harmonizome dataset GWASdb SNP-Disease Associations
Link: http://jjwanglab.org/gwasdb/gwasdb2/gwasdb2/go_trait/DOID:3527
Set type: disease
Association: gene-disease associations by manual GWAS curation
Measurement: genetic association by data aggregation from genome-wide association and other genetic association studies

Genes (118):
TRIM65 TRIM47 WBP2 CDKN2B-AS1 PDCD11 FBF1 MRPL38 NT5C2 PMF1 UNC13D COL25A1 MTHFD1 PTGDR ACOX1 CALHM1 AMZ2P1 PRDM16 TRPM1 PPP1R36 CNNM2 CHL1 SETBP1 LEPROTL1 FOXP2 XPNPEP1
PITRM1 CNTNAP2 IGSF21 LOC285692 KIRREL3 DHX57 MAP3K1 GEMIN6 APBB2 SLC25A44 GNG12 ICA1L GNA13 KCNK2 NCOA2 GMDS PPM1H CALCRL FHOD3 PTPRZ1 PCGF6 MYO6 PRKAB1 COLGALT2 SH3PXD2A
SRSF7 CARF LRRTM4 AK9 EFEMP1 GALM WASF3 RHBDD1 STARD13 EDNRA RNF213 BOLL BET1L ALDH2 SH3TC2 CHRM2 RHBG ZNF534 AGMO ASIC2 GALNT14 DRC8 PIKFYVE DACT3 TGFA
CARINH CACNA1E ARHGEF11 BCAT1 HMGA2 TTC1 SEMA6B NGEF GYS2 AGBL1 LARGE1 CDH13 FGF17 PLXNA2 ABLIM1 OSBPL8 IL17RB ITPR3 SIM1 PON2 CCDC102A PDGFB AKAP5 ITPRID1 PAFAH2
ZBTB1 TBX18 NINJ2 SLC4A4 TSPAN18 HIVEP3 CARMIL1 ADAMTS17 ADGRB3 GPSM3 CNTN5 CACNA2D3 MDS2 STX2 ADAMTS6 NRXN3 RBM47 CNTN4
